Organism: Mus musculus
Source: PTMsigDB
Category: kinase substrate sites curated by PhosphoSitePlus

Substrates and sites (11):
- Cdk7 (cyclin dependent kinase 7): S164
- Cebpb (CCAAT/enhancer binding protein beta): T188
- Ciz1 (CDKN1A interacting zinc finger protein 1): T192; T191
- E2f5 (E2F transcription factor 5): T251
- Mcm3ap (minichromosome maintenance complex component 3 associated protein): S502
- Mdm2 (MDM2 proto-oncogene): T216
- Mybl2 (Myb proto-oncogene like 2): T524; T447; S581; S396; T408; T522; S283; S455; T497; T490; T519; T267
- Myod1 (myogenic differentiation 1): S200
- P25976: S484; S389
- Sox2 (SRY (sex determining region Y)-box 2): S39; S253
- Stmn1 (stathmin 1): S38

Kinase: CDK2/Cdk2
